Organism: Mus musculus
Source: Mouse Genome Informatics, Mammalian Phenotype annotations of single-gene genotypes

Genes whose perturbation gives this phenotype (5):
- Atp7a (ATPase, copper transporting, alpha polypeptide): Atp7a<Mo-blo>/Y PMID:3385878
- Foxe3 (forkhead box E3): Foxe3<tm1Mjam>/Foxe3<tm1Mjam> PMID:26854927
- Galnt1 (polypeptide N-acetylgalactosaminyltransferase 1): Galnt1<tm1.1Jxm>/Galnt1<tm1.1Jxm> PMID:25615642
- Thsd4 (thrombospondin, type I, domain containing 4): Thsd4<tm1.2Lysa>/Thsd4<+> PMID:32855533
- Mus81 (MUS81 structure-specific endonuclease subunit): Mus81<tm1Esse>/Mus81<tm1Esse> PMID:17293478

Further genes annotated to more specific terms (4):
Tgfbr1 Tgfb2 Efemp2 Tgfbr2

Phenotype: dilated ascending aorta
the luminal space of the ascending aorta is increased in volume or area, usually with an increase of contained fluid
Identifier: MP:0010470
Synonyms: ascending aorta dilation; dilated ascending aortae; dilated ascending aortas
Parent terms: is a abnormal ascending aorta morphology
Child terms with annotated genes: dilated aorta bulb (4)
